Organism: Homo sapiens
Source: Gene Ontology annotations
Aspect: biological process
Evidence codes: IDA direct assay

Genes annotated directly (2):
- FGF13 (fibroblast growth factor 13): involved in, IDA PMID:36696443
- SCN1B: involved in, IDA PMID:36696443

GO term: positive regulation of voltage-gated sodium channel activity
Any process that activates or increases the frequency, rate or extent of voltage-gated sodium channel activity.
Identifier: GO:1905152
Synonyms: positive regulation of voltage gated sodium channel activity; positive regulation of voltage-dependent sodium channel activity; positive regulation of voltage-gated sodium ion channel activity; positive regulation of voltage-sensitive sodium channel; up regulation of voltage gated sodium channel activity; up regulation of voltage-dependent sodium channel activity
Parent terms: is a regulation of voltage-gated sodium channel activity; is a positive regulation of sodium ion transmembrane transporter activity; is a positive regulation of cation channel activity
